Gene list: PMC7260738-13073 2020 744 MOESM2 ESM.xlsx-S2b Association TFT-Gene TBXT
Species: Homo sapiens
Database: Enrichr library Rummagene transcription factors
Study: PMC7260738
Set type: gene sets mined from supplementary tables of open-access papers
Resource: https://rummagene.com/

Genes (40):
RECQL, PRDM9, POLE, MSH2, ATR, FANCM, SDHB, NF1, VHL, BUB1B, RECQL4, PTPN11, BAP1, TMEM127, SDHD, APC, BLM, CHEK2, HFE, PMS2, MAX, RAD51C, FAH, MET, PALB2,
BRCA1, MSH6, ATM, BRCA2, BRIP1, TP53, SDHA, FH, CDKN2A, GJB2, PTEN, PRDM7, RET, MLH1, COL7A1
